FOXN1 (forkhead box N1)
Homo sapiens, ChEA3 tissue library, endocrine glands

Content: genes co-expressed with the factor in samples of this tissue

Co-expressed genes (300):
FGF20, RP11-2C24.5, HIGD1AP18, AC016700.4, SPINK6, OR13C8, RP11-438P9.1, RP11-615J4.4, RPL37P10, FAM32BP, GS1-531I17.3, RP11-266E8.2, GNPATP, RP11-316E14.2, RP11-708L7.7, HSPA8P3, RP11-429A20.2, TRIM51, SMIM17, RP11-572M11.2, RP11-46P12.1, TEX36, RP11-524L6.2, OR7E23P, HAUS1P1,
HMGB1P9, U82695.5, HMGB1P41, RPL23AP83, RP4-800G7.1, CCT7P2, ZNF725P, EIF3KP2, AC068134.10, RP11-118D22.3, AP000436.4, RNF5P1, RP11-829H16.5, RP11-692C23.1, RP11-114H24.4, MSTN, RP11-325E14.5, RP11-357G3.1, CT55, SNRPCP3, PCBP2P3, PTP4A1P6, AC079809.2, RP11-874G11.1, HMGB3P6,
CYP2D8P, TM6SF2, RP11-745I13.1, RP11-666O2.4, AC055876.1, KRT8P31, EEF1B2P4, RPL6P7, CTD-2384B9.1, RP11-386I14.3, AL008723.1, PHB1P3, RP11-566K19.5, SUDS3P1, HCG9P5, RP11-472I20.6, BTF3P11, AC096582.9, RP1-101G11.2, YWHAZP4, RP5-1106E3.1, LA16C-60G3.8, LL0XNC01-221F2.2, RP11-676M6.1, RP11-526I8.2,
PGAM1P4, RP11-613M5.1, NDUFA5P2, YIPF7, RP1-288M22.1, RPL31P15, VDAC1P1, ZNF587P1, XXBAC-B33L19.15, GAPDHP20, FDPSP1, RP11-178C3.1, RP11-244F12.1, RPL7AP38, RP1-159M24.1, RP11-1259L22.2, BRD7P1, PRSS42P, CLK2P1, RP1-309K20.6, RP11-677M14.5, RP11-192C21.1, UBA52P7, UBE2FP3, RP11-296E7.1,
LYPLA2P1, SIRT4, AC078899.3, DPPA2, RPL7P5, HNRNPCP2, C1QBPP2, SLC25A1P1, CORT, RP11-696L21.2, RP1-127B20.4, MS4A5, ADAMTS7P1, CTC-398G3.1, RP11-173E2.1, RP11-386G11.11, MRRFP1, PRR22, RPSAP45, RP11-22C11.1, HIGD1AP12, AC104304.4, ZNHIT2, SERP2, AC073465.3,
NPM1P12, RP11-177C12.4, KLK13, PIWIL4, RPL12P42, PDCL3P6, RP11-549L6.2, AP000343.1, ASTL, RFPL1, ARL4AP2, KLK14, HMGN2P40, RP11-108K14.8, PPIAP25, IMMTP1, TAFA4, LL0XNC01-16G2.1, RPS2P6, NPM1P22, SUB1P1, HSPE1P5, LDHBP2, RP11-134K13.2, RPL23AP69,
CBX3P1, TRIM51JP, AC091633.2, ERHP1, RP11-404K5.2, RPL12P32, CTC-287O8.1, RP4-583P15.14, RP11-793I11.1, RP11-42D20.1, RPL9P30, NDUFB4P2, AC006014.8, RPSAP8, RP11-325L12.3, AC009237.5, ST13P4, RP11-325P15.2, CBX3P9, RERGL, CTD-2550O8.7, RP11-360O19.5, PPIAP1, FRZB, TMEM177,
AMY1B, CRIPTO, PRAMEF1, RP11-775J23.2, BRD7P4, ECEL1, CTD-2574D22.6, ZNF502, RHOXF1P1, RP5-1061H20.3, RPL7P56, NEFL, XRCC6P1, TSPYL4, APOM, GPX6, URAHP, EIF3LP1, RPL9P3, CROCC2, HSP90AB6P, PTGDR2, CTC-448F2.6, PSMA2P3, RFTN1P1,
GLOD5, AC007389.1, HNRNPA1P55, PPIAP15, RP11-844P9.2, TPI1P4, RPS2P24, RP11-680H20.1, NIT1, RPSAP76, OXLD1, AC133965.1, NPM1P9, ZNF346, RP11-578F21.10, SPESP1, NDUFA5P11, AC008427.2, RP11-426L16.10, RP11-641C17.1, NT5DC4, RPL7AP6, RPL12P14, LAGE3, PDE6G,
FAM181B, AMY1A, ARSF, RPL12P33, G6PC2, GAPDHP73, RP11-93I21.2, S1PR1, RP11-12M9.3, STIMATE, ERICH6, AC105052.1, LARGE2, IL11RA, C17orf100, AC118758.1, RP11-106M7.4, RNF113B, IKBKGP1, YWHAZP6, DIRAS3, RP11-492M23.2, USP26, POMC, GPX7,
RPL23AP52, PNMA3, HSPA8P11, CATSPERT, RP11-643G16.4, CTD-2161E19.1, RP11-108O10.8, CTU2, RPS27P15, PTPN7, CTD-2302E22.1, RP11-158C21.2, ATP5F1AP3, RP3-412A9.15, CYP2C8, RP11-372E1.1, AC092106.1, MRPS34, HACL2, HSPD1P7, ARL6IP1P2, GCDH, RP11-524O24.2, MEGF10, YJU2,
AC068533.7, MIP, RP11-463O9.1, NPM1P38, PMCH, MYL6P3, AC104843.3, EXOSC4, PPP1R42, DCST1, RPL23AP78, RP11-424C20.2, PABPC5, BLCAP, BMS1P12, SOX15, CDH10, ACTRT3, SSX5, ZNF711, RP11-767L7.1, GOLGA6L7, LIME1, PRMT1P1, CTD-2318O12.1
